Organism: Xenopus tropicalis
Source: Gene Ontology annotations
Aspect: biological process
Evidence codes: IBA biological aspect of ancestor; IEA electronic annotation

Genes annotated directly (2):
- pid1 (phosphotyrosine interaction domain containing 1): acts upstream of or within, IEA
- tusc2 (tumor suppressor 2, mitochondrial calcium regulator): involved in, IBA

Further genes annotated to more specific terms (1):
mllt11

GO term: regulation of mitochondrial membrane potential
Any process that modulates the establishment or extent of the mitochondrial membrane potential, the electric potential existing across the mitochondrial membrane arising from charges in the membrane itself and from the charges present in the media on either side of the membrane.
Identifier: GO:0051881
Parent terms: is a regulation of membrane potential
Child terms with annotated genes: regulation of mitochondrial depolarization (1)
